Organism: Homo sapiens
Source: ChEA3 tissue library, cervix
Content: genes co-expressed with the factor in samples of this tissue

Co-expressed genes (300):
ATXN2L, B4GALT7, ZBTB12, WIZ, ZMIZ2, PTPN23, POM121C, MED12, POM121, CRTC1, GATAD2A, SETD1A, CREBBP, AKT2, TAOK2, LRP5, ADGRE5, MEF2D, DHX37, ZNF865, NCOA6, SYVN1, NCOR2, MAML1, ARHGEF11,
ANKRD52, EEFSEC, CHERP, PDE2A, RUSF1, RNF40, PODXL, SRRM2, PRRC2A, NPRL3, CRTC2, SLC19A1, SAMD4B, RAI1, C11orf24, LTBP4, NHSL3, RPAP1, MTSS2, PRPF19, RAVER1, FBRSL1, ZNF768, C19orf47, PRR12,
BRD4, BTBD2, SIN3B, UBAP2L, SETD1B, ZNF592, NUMBL, TAF4, SOX13, UNC93B1, RPRD2, DVL3, CCDC97, ZNF609, SF1, FHL3, UPF1, RP11-438J1.1, DNAAF5, RBM10, AMBRA1, BCL9L, RNF44, PPAN-P2RY11, ABCC3,
IP6K1, EEF2, MBD6, ADARB1, PRKCSH, DHX33, POLR2A, MAP4, ATN1, SMARCA4, TRIM25, TJAP1, MNT, TRIM74, EPN1, DNM2, ZYX, OTUD5, IQCE, CYP2W1, HCFC1, MGRN1, MED25, ARRDC2, DGKZ,
INPPL1, SH3BP5L, CLN6, KATNIP, EPS15L1, PPP6R1, CIZ1, SRF, SF3A2, CNOT3, GIT1, ULK1, GMEB2, PITPNM1, MAP1S, ELK1, DOT1L, AGAP3, CC2D1A, CAP2P1, PRMT2IP, UBQLN4, ZDHHC9, ZBTB7B, KCND1,
RNF216, TCF3, TCAP, SIM2, PLD3, FBRS, PLCD3, SCAF1, TMEM214, SAMD1, TSKU, NFIC, MACROD1, BAG6, ZNF672, TNPO2, EPB41L1, RASA3, SLC41A1, TCOF1, PRR14, RPL28, SPINDOC, IGHMBP2, GMIP,
PTBP1, TSC22D4, MAPK3, PPAN, KRT86, ASPDH, VAC14, MCRIP2P1, LRRC61, MAP3K10, TBC1D10B, SLC35H1, RNPEPL1, E2F1, MAP2K7, TBC1D9B, ZSWIM5, PACS1, FURIN, LDLRAP1, MSLNL, PTOV1, STXBP2, CMTM1, FLOT2,
ANKS1A, PIP5K1C, C13orf42, DYRK1B, ZNF787, CCDC120, RAB11B, CARM1, ABCD1, EVPLL, AGPAT2, SLC38A5, RP13-128O4.3, SMG7, SEZ6L2, CLASRP, CTD-2318O12.1, SLC27A3, CCDC86, ARHGAP17, ELF4, SYDE1, TBX20, NUP214, FOXP4,
EDC4, GNMT, WASF2, ZNF142, FXYD7, SLC16A8, SLC9A3, KCNAB2, KMT2B, CDAN1, B4GALT2, CDK16, GORASP1, ITPR3, LLNLR-304A6.2, RP11-618P17.4, RP11-5A19.5, TSC2, C3, PIGT, RNF208, MAFK, TNFRSF1A, RAB40C, IKZF4,
ZNF358, ATF6B, FOXF2, GGA3, PCIF1, GLIS2, STX1A, DPY19L2P5, MAU2, URGCP, OSBP2, SCAMP4, XAB2, BRPF3, PELP1, FARSA, CPNE2, ZNF653, SGTA, SLC8B1, ALDOA, PRKAR1B, TEAD4, RARA, PIAS4,
RP11-565P22.6, HDAC7, CCAR2, NEURL1, DDX54, CELSR3, MFSD12, KIAA1549, RP4-730K3.3, FKBP8, MMP23B, NLRP6, INO80E, GPATCH4, ZC3H18, AC005077.14, MTA1, MED24, THOP1, ZER1, EMD, ARAF, ACD, HSD17B1P1, ADAMTS7P3,
TEKTIP1, FOLR1, RASIP1, SLC25A6, UBE2O, MISP, PKN1, DENND4B, MEN1, MGAT4B, PHF12, EIF3B, GATA2, HMG20B, RNF220, NCLN, SCAP, WWP2, NUP62, OSBPL7, SLC22A10, COL4A6, KLF13, WHRN, CSNK1D

Transcription factor: SRCAP (Snf2 related CREBBP activator protein)
